androgen binding
Xenopus tropicalis, Gene Ontology annotations

Binding to an androgen, a male sex hormone.

Identifier: GO:0005497
Parent terms: is a hormone binding
Aspect: molecular function
Evidence codes: IBA biological aspect of ancestor; IEA electronic annotation; ISS sequence or structural similarity

Genes annotated directly (3):
- shbg (sex hormone binding globulin): enables, IBA
- ar (androgen receptor): enables, IEA
- slc39a9 (solute carrier family 39 member 9): enables, ISS
